Organism: Caenorhabditis elegans
Source: WormEnrichr library Coexpression Predicted GO Biological Process 2018
Set type: genes predicted for the term from their co-expression with genes already linked to it

Genes (163):
F48F7.3, cysl-1, atg-4.1, nhr-8, F49E12.10, twf-2, ift-20, tmem-218, mls-1, ftn-2, gst-10, bus-17, atf-4, ceh-34, F32H5.1, his-41, lgc-44, decr-1.1, W09D10.5, glo-1, gana-1, maoc-1, sfrp-1, F57B9.1, mks-2,
osm-6, hlh-15, F07A11.5, vps-25, D2021.4, ces-1, sgn-1, abch-1, gst-42, ttr-52, C05C8.7, lgc-20, qdpr-1, gtf-2A2, mdl-1, vha-20, catp-5, vamp-8, gba-3, nhx-1, sptf-1, lpr-4, rabr-1, kqt-2, gsto-1,
tmem-231, mps-2, hlh-13, nphp-1, tap-1, ech-8, afmd-2, prx-12, C26C6.9, prx-13, arl-3, ttm-5, ceh-37, lgc-27, lin-11, aqp-4, lpr-1, ceh-31, F10D7.3, R09F10.1, jun-1, R06C1.4, psa-3, hrg-7, sgk-1,
F11A10.6, unc-42, amph-1, dhs-21, cnd-1, che-13, clhm-1, K07C11.10, R04B3.2, cdf-2, ncap-1, kin-15, hrg-1, T09F5.1, pmk-3, F41E7.2, cbl-1, ugt-23, lin-32, dma-1, galt-1, elt-7, F09E5.3, ctsa-4.1, nipi-4,
cpr-8, C17C3.1, mksr-2, jbts-14, C55A6.7, srh-25, calf-1, unc-3, cdr-1, cav-2, W02B12.1, tbc-6, zipt-16, Y71F9AR.2, afmd-1, nhr-69, bus-18, mab-21, B0205.4, crn-7, sulp-8, ast-1, ehn-3, Y53G8B.1, twk-46,
lpr-6, mecr-2, ifta-2, prx-5, unc-98, fax-1, Y105E8B.9, ham-1, spcs-1, ric-19, fkh-2, bro-1, plpp-1.2, ctsa-2, Y105C5A.24, slc-36.2, lfe-2, dyf-18, haly-1, mksr-1, sym-2, pfut-1, ZK792.7, R07B7.9, sid-5,
slc-17.1, cgt-1, ceh-22, nmgp-1, dsc-1, erd-2.1, C29F7.3, gpa-17, F26E4.3, F14B6.6, tbx-2, hgo-1, cbs-1

Gene set: cofactor transport (GO:0051181)
